Hyper-IgM Immunodeficiency Syndrome, Type 1
Homo sapiens, DisGeNET, all sources

UMLS: C0398689
Class: Disease or Syndrome

Score 0.3 or more (1):
- CD40LG (CD40 ligand)

Score 0.1 to 0.3 (2):
- CD40 (CD40 molecule)
- AICDA (activation induced cytidine deaminase)

Score below 0.1, mostly text-mined (30):
- CHI3L1 (chitinase 3 like 1)
- UNG (uracil DNA glycosylase)
- CD27 (CD27 molecule)
- IKBKG (inhibitor of nuclear factor kappa B kinase regulatory subunit gamma)
- FCER2 (Fc epsilon receptor II)
- PIK3CD (phosphatidylinositol-4,5-bisphosphate 3-kinase catalytic subunit delta)
- PIK3R1 (phosphoinositide-3-kinase regulatory subunit 1)
- CDR3 (Cerebellar degeneration-related autoantigen-3)
- TRAP
- BTK (Bruton tyrosine kinase)
- CD19 (CD19 molecule)
- CD80 (CD80 molecule)
- CYBB (cytochrome b-245 beta chain)
- ERG (ETS transcription factor ERG)
- HPRT1 (hypoxanthine phosphoribosyltransferase 1)
- IL2RA (interleukin 2 receptor subunit alpha)
- IL10 (interleukin 10)
- ISG20 (interferon stimulated exonuclease gene 20)
- MRC1 (mannose receptor C-type 1)
- PIK3CA (phosphatidylinositol-4,5-bisphosphate 3-kinase catalytic subunit alpha)
- PIK3CB (phosphatidylinositol-4,5-bisphosphate 3-kinase catalytic subunit beta)
- PIK3CG (phosphatidylinositol-4,5-bisphosphate 3-kinase catalytic subunit gamma)
- TNF (tumor necrosis factor)
- IL18R1 (interleukin 18 receptor 1)
- EBI3 (Epstein-Barr virus induced 3)
- SWAP70 (switching B cell complex subunit SWAP70)
- IGHV3-23 (immunoglobulin heavy variable 3-23)
- FOXP3 (forkhead box P3)
- MRFAP1 (Morf4 family associated protein 1)
- NCF1 (neutrophil cytosolic factor 1)
